# 1-Acyl-sn-glycerol 3-Phosphate

Organism: Homo sapiens
Source: Enrichr library Metabolomics Workbench Metabolites 2022
Set type: enzymes and proteins linked to a metabolite
Resource: https://www.metabolomicsworkbench.org/

Genes (10):
AGPAT1, AGPAT2, AGPAT3, AGPAT4, AGPAT5, GPAM, GPAT2, LCLAT1, MBOAT1, MBOAT2
